GO term: cytosine C-5 DNA demethylase activity
Species: Canis lupus familiaris
Database: Gene Ontology annotations
Description: Catalysis of the reaction: methyl-dCpdG DNA + H2O = dCpdG DNA + methanol. This reaction is the hydrolytic removal of the methyl group on the 5 position of cytosine in DNA.
Identifier: GO:0051747
Synonyms: DNA methyltransferase activity acting on cytosine C-5
Parent terms: is a hydrolase activity; is a DNA demethylase activity
Aspect: molecular function
Evidence codes: IBA biological aspect of ancestor; IEA electronic annotation

Genes annotated directly (1):
- ALKBH2 (alkB homolog 2, alpha-ketoglutarate dependent dioxygenase): enables, IBA; IEA
